negative regulation of activation of membrane attack complex
Macaca mulatta, Gene Ontology annotations

Any process that stops, prevents, or reduces the frequency, rate or extent of the activation of the membrane attack complex components of the complement cascade.

Identifier: GO:0001971
Synonyms: down regulation of activation of membrane attack complex; down-regulation of activation of membrane attack complex; downregulation of activation of membrane attack complex; negative regulation of activation of MAC; negative regulation of MAC assembly; negative regulation of MAC formation
Parent terms: is a regulation of activation of membrane attack complex; is a negative regulation of complement activation
Regulates: negatively regulates activation of membrane attack complex
Aspect: biological process
Evidence codes: IBA biological aspect of ancestor; IEA electronic annotation

Genes annotated directly (3):
- CLU (clusterin): involved in, IEA
- C14H11orf91 (chromosome 14 C11orf91 homolog): involved in, IEA
- CD59 (CD59 molecule (CD59 blood group)): involved in, IEA; IBA
